Gene list: rat
Species: Homo sapiens
Database: Harmonizome dataset GeneRIF Biological Term Annotations
Set type: biological term
Association: gene-biological term associations from literature-supported statements describing functions of genes
Measurement: association by literature curation

Genes (583):
AAAS, AADAT, ABCA1, ABCB1, ABCB11, ABCC1, ABCC2, ABCC3, ABCG1, ABCG2, ABHD10, ACADSB, ACE, ACE2, ACHE, ACSL5, ADCY4, ADCY9, ADD1, ADD2, ADGRA1, ADH1B, ADH4, ADIPOQ, ADIPOR1,
ADIPOR2, ADM, ADM2, ADRA2B, ADRB3, AFDN, AFP, AGMAT, AGO1, AGTR1, AGTRAP, AGXT2, AHR, AKT1, ALX3, ANGPT1, ANGPTL4, ANKRD2, AP1S1, APLN, APOE, APP, AR, ARG2, ARHGEF15,
ARNT, AS3MT, ASB4, ASCL2, ASIC5, ASRGL1, ATP1A1, ATP6V1E1, ATP6V1E2, ATRX, ATXN7, AVPR2, BACE1, BAX, BCL2, BCL2L1, BDKRB2, BMAL1, BMP2, BMP7, BPI, BRCA2, BRK1, BRS3, BSN,
BSPRY, BST2, C1QA, C5AR1, CACNA1C, CACNA1D, CACNA1H, CALM3, CAMK2N2, CANX, CAPN5, CASQ2, CAV1, CAV3, CBLIF, CCKAR, CCKBR, CCN1, CD36, CD4, CD52, CD55, CDC42, CDH22, CDKN1A,
CDX2, CEACAM1, CEBPA, CEBPB, CFH, CFTR, CGA, CGB3, CHD4, CHRFAM7A, CHRNA10, CHRNA7, CHRNA9, CLCA1, CLCN2, CLCN7, CLIC1, CLRN1, CNGA1, COL18A1, COL2A1, CORT, CPB2, CREG1, CRH,
CRLF3, CROT, CRP, CRYAB, CS, CTSK, CXADR, CXCL8, CXCR4, CYB5B, CYP11A1, CYP19A1, CYP1A1, CYP1A2, CYP2D6, CYP2W1, CYP3A4, DCN, DEFA1, DHFR, DLGAP4, DMBT1, DNAAF4, DNPH1, DPP6,
DRD2, DRD3, DRD4, DUSP1, EDN2, EDN3, EFNA2, EGF, EGFR, EGR1, ELN, EMD, ENO1, ENOX1, ENPP7, EPO, EPOR, ERBB2, ERMP1, ERN1, ESR2, ESRRB, FAM162A, FBRS, FCER1A,
FCGR3B, FCGRT, FFAR1, FFAR4, FGF2, FHL1, FMO4, FNBP1, FOS, FOXO1, FOXO3, FOXO4, FSHR, FST, FSTL3, GAB1, GAB2, GABRA1, GABRR3, GAPDHS, GAREM1, GATA4, GCG, GCKR, GDA,
GDNF, GFAP, GFER, GGPS1, GH1, GHRL, GLP1R, GLS2, GLUL, GNB3, GNRHR, GPER1, GPR17, GPR50, GRIA2, GRIK2, GRIN2B, GRIN2C, GSTT1, GUCY2C, HBEGF, HCN4, HDAC3, HELT, HGF,
HIF1A, HK2, HLF, HMGB1, HMOX1, HNF1A, HNF1B, HNF4A, HOXD13, HPSE, HRAS, HSD11B1, HSD11B2, HSD17B3, HSD3B1, HSPA5, HSPB1, HSPB6, HSPD1, HTR4, HTR5A, HTT, IAPP, ICAM1, IDO1,
IER5, IFNA1, IFNA2, IFRD1, IGF1, IGF1R, IGF2, IGFBP3, IGKC, IGL, IGLC1, IHH, IL10, IL13, IL18, IL1B, IL2, IL22, IL33, IL4, IL6, ILK, INHA, INHBA, INHBB,
INPPL1, INS, IRS1, IRS4, ITGA5, ITGA9, ITGAD, ITGB1, JUND, KCNA5, KCNC1, KCNH2, KCNJ3, KCNJ4, KCNMA1, KISS1, KISS1R, KLC3, KLK1, LACRT, LAMTOR1, LANCL2, LEP, LGALS1, LHCGR,
LHX3, LIF, LMNA, LMNB1, LOX, LOXL1, LRP6, LRRK2, MAMDC4, MANEA, MAOA, MAOB, MAP2K1, MAP2K2, MAPK1, MAPKAPK5, MAPT, MAST1, MIP, MIR134, MIR146A, MIR204, MIR34A, MIR466, MME,
MMP2, MMP23A, MMP23B, MMP9, MNS1, MOG, MPC2, MPO, MRGPRX2, MT1A, MVK, MYBPC1, MYC, NAIP, NCF1C, NCOA1, NCOR1, NDUFAF3, NECAP2, NES, NETO2, NEUROG2, NFE2L2, NFKB1, NGB,
NGF, NGFR, NLRP6, NOG, NOS1, NOS1AP, NOS2, NOS3, NOTCH1, NPFFR2, NPTN, NPTXR, NR1D1, NR1H4, NR1I2, NR3C1, NR4A2, NRF1, NRG1, NRN1, NRXN3, NTF3, NTRK1, NUAK2, NUP58,
NXPH1, ODAM, ODF2, OGT, OLIG2, OPHN1, OSR1, P2RX2, P2RX7, P2RY6, P4HB, PARP1, PCK1, PCSK4, PCSK6, PCSK9, PDCL2, PDGFB, PDP1, PDS5B, PENK, PEX5, PGR, PHACTR4, PIK3CG,
PIM1, PKD2, PKIB, PLA2G1B, PLA2G2A, PLA2G6, PLAU, PLCG1, PLCZ1, PLIN1, PNLIPRP2, PNPLA3, PON2, PON3, POR, POSTN, PPARG, PPARGC1B, PREP, PRKCB, PRKG1, PRL, PRLHR, PRNP, PROM1,
PTEN, PTGDR, PTGS2, PTH2R, PTPRJ, PTPRN2, RAPGEF3, RB1, RBCK1, RBM20, RBP2, RCN3, REM2, RETN, RETREG3, RIC3, RND3, RNF130, RNF4, RNF40, RORA, RPH3A, RXFP1, SAMD9, SCAF4,
SCARB1, SCLT1, SCN5A, SCN8A, SCRN1, SEBOX, SEC14L2, SEC14L3, SEC14L4, SERPINA4, SERPINC1, SERPINE1, SFTPA1, SFTPD, SH3BP2, SHH, SHMT1, SIGLEC7, SIGLEC9, SIGMAR1, SIRT1, SLC12A1, SLC1A2, SLC1A3, SLC22A3,
SLC22A7, SLC23A1, SLC23A2, SLC2A1, SLC2A12, SLC2A13, SLC2A3, SLC2A4, SLC44A1, SLC47A1, SLC52A3, SLC5A5, SLC5A7, SLC6A3, SLC9A1, SLC9A4, SLCO1B1, SLCO1C1, SLCO4C1, SMIM3, SMOC2, SNAP25, SNCA, SNCG, SOD1,
SOD2, SORT1, SOST, SP1, SPARC, SPHK1, SPP1, SPRY1, SPRY4, SRD5A1, SRD5A2, SREBF1, SRI, SSTR2, ST8SIA1, STAB2, STC1, STEAP1, STIM1, STK39, STXBP5, SYT10, SYT12, SYT13, TAC1,
TANC1, TARDBP, TBP, TCF7L2, TEK, TESC, TEX19, TF, TGFA, TGFB1, THBS4, THRSP, TIMP1, TLR2, TLR4, TLX2, TMEM132A, TMSB15A, TNF, TNNT2, TOR1A, TOX2, TP53, TP53BP1, TRAP1,
TREML1, TRPA1, TRPV1, TRPV6, TSKU, TSPY1, TTR, TXN, TXNRD2, UBE2D1, UBXN1, UBXN11, UCHL1, UCP2, UCP3, UGT1A1, UGT2B7, USF1, USF2, USP9X, UTS2, UTS2R, VDR, VEGFA, VPS54,
WDR6, WDR62, WDR83, WHRN, WNT11, WNT16, WNT5A, XPO1
